microRNA set: MECP2 regulates transcription of neuronal ligands
Species: Homo sapiens
Database: miEAA, miRPathDB Reactome mature

microRNAs (1):
- hsa-miR-182-5p
